Compounds and their targets, DrugCentral
Organism: Influenza A virus (strain A/Aichi/2/1968 H3N2)

oseltamivir: Neuraminidase (Q75VQ4; pIC50 8.81; enzyme)
zanamivir: Neuraminidase (Q75VQ4; pIC50 8.58; enzyme)
